# short styloid process

Organism: Mus musculus
Source: Mouse Genome Informatics, Mammalian Phenotype annotations of single-gene genotypes

length reduction or truncation of the slender needle-like pointed projection that runs downward and slightly forward from the base of the inferior surface of the petrous portion of the temporal bone where it joins the tympanic portion; it gives attachment to the styloglossus, stylohyoid, and stylopharyngeus muscles and the stylohyoid and stylomandibular ligaments

Genes whose perturbation gives this phenotype (3):
- Dlx5 (distal-less homeobox 5): Dlx5<tm1Levi>/Dlx5<tm1Levi> PMID:10433909
- Ednra (endothelin receptor type A): Ednra<tm1Hku>/Ednra<tm1Hku> PMID:18199583
- Pbx1 (pre B cell leukemia homeobox 1): Pbx1<tm1Mlc>/Pbx1<tm1Mlc> PMID:11566859

Identifier: MP:0030323
Synonyms: short processus styloideus; short temporal bone styloid process; short temporal styloid process; shortened styloid process; truncated styloid process
Parent terms: is a abnormal styloid process morphology
